Organism: Aspergillus nidulans FGSC A4
Source: Gene Ontology annotations
Aspect: biological process
Evidence codes: IEA electronic annotation

Genes annotated directly (1):
- ANIA_05236 (DUF914 domain membrane protein): involved in, IEA

GO term: queuine import across plasma membrane
The directed movement of queuine from outside of a cell, across the plasma membrane and into the cytosol.
Identifier: GO:0160284
Parent terms: is a nitrogen compound transport; is a import across plasma membrane
